Set: ELF3 human
Species: Homo sapiens
Database: Enrichr library TRRUST Transcription Factors 2019
Set type: curated targets of a transcription factor
Resource: https://www.grnpedia.org/trrust/

Genes (9):
PTGS2, TIMP3, KRT4, SPRR1A, SPRR1B, SPRR2A, CLDN7, MMP9, SPRR3
